Organism: Mus musculus
Source: MSigDB 2026.2.Mm, Mammalian Phenotype Ontology

Members (8):
- Bicc1 (BicC family RNA binding protein 1)
- Cftr (CF transmembrane conductance regulator)
- Cys1 (cystin 1)
- Invs (inversin)
- Pkd1 (polycystin 1, transient receptor potential channel interacting)
- Pkd2 (polycystin 2, transient receptor potential cation channel)
- Pkhd1 (polycystic kidney and hepatic disease 1)
- Slc5a7 (solute carrier family 5 (choline transporter), member 7)

Gene list: MP_DILATED_PANCREATIC_DUCT
an increase in volume of the luminal space of the excretory duct of the exocrine pancreas that collects fluid containing digestive enzymes and transports it to the duodenum
Exact source: MP:0009144
